mir-193a and MVP in colon cancer metastasis
Mus musculus, miEAA, miRPathDB WikiPathways mature

microRNAs (3):
mmu-miR-133a-3p, mmu-miR-195a-5p, mmu-miR-449a-5p
